Gene-disease associations from all sources, text mining included, DisGeNET
Organism: Homo sapiens

First dorsal interossei muscle atrophy: GARS1, BSCL2, REEP1
First dorsal interossei muscle weakness: GARS1, BSCL2, REEP1
Fish Melanoma: CDK2, CDKN2A, NTRK1
Fish odor: DMGDH
Fissure in skin: MBTPS2, PERP, TRPV3
Fixed cutaneous sporotrichosis: NTS
Fixed elbow flexion: CHST3
Fixed facial expression: MAPT, PIEZO2
Flaccid Quadriplegia: PMP22, TBCD
Flaccid paralysis: CDSN, VAMP2, VTN, VAMP4
Flank Mass: PLAG1
Flared femoral metaphysis: COMP, EZH2, TRPV4
Flared humeral metaphysis: EZH2, TRPV4
Flared, irregular rib ends: MMP13
Flaring of lower rib cage: RMRP, DYM
Flaring of rib cage: FOXG1, GALNS, GLB1, B3GALT6
Flash pulmonary oedema: ACE
Flashing: SMIM10L2A, SMIM10L2B
Flat distal femoral epiphysis: COL9A1
Flat glenoid fossa: ORC1, DYM
Flattened femoral head: COL2A1, TRPV4, RAB33B
Flattened metacarpal heads: PRG4
Flattened metatarsal heads: IHH, PRG4
Flattened, squared-off epiphyses of tubular bones: COL2A1
Flattening of the talar dome: PHEX
Flaviviral diseases: CCR5
Flea Infestation: CS, COX1, COX2, RNR1, PDR
Fleck Retina, Familial Benign: PLA2G5
Flexion contracture of hip: COL6A1, FBN2, SELENON, HLA-B
Flexion contracture of the 2nd toe: BCOR
Flexion contracture of the 4th toe: BCOR
Flexion contracture-shoulder: HSPG2, MYH3, PSEN1, TNNT1, RNU4ATAC
Flexion limitation of toes: HNRNPDL
Flexural atopic dermatitis: FLG
Floating-harbor syndrome: SRCAP, GH1, SMARCA2, SMARCA4
Florid cemento-osseous dysplasia: ANO5
Florid red complexion (finding): JAK2, VHL, SH2B3
Flu symptoms: POMC, WDHD1
Fluctuating hepatomegaly: MVK
Fluctuating splenomegaly: MVK
